Organism: Homo sapiens
Source: Harmonizome dataset HPO Gene-Disease Associations
Set type: phenotype
Association: gene-phenotype associations by mapping disease genes to disease phenotypes
Measurement: association by data aggregation

Genes (63):
MNX1, FREM2, SALL1, MED12, OPHN1, POLR1C, RAB18, EFNB1, AR, HOXD13, CHRNG, CHD7, TBX3, POLR1D, ORC1, UPB1, HOXA13, SOX9, TBC1D20, SRCAP, TSPYL1, FRAS1, NDN, ERCC2, ALX4,
NEXMIF, STT3B, LHX1, RAB3GAP2, IRF6, BUB1B, RAB40AL, FGD1, MEGF8, CILK1, POR, SEMA3E, TCOF1, FAT4, DHCR7, ORC6, EPHX1, TBX2, SETBP1, ATRX, NECTIN1, GRIP1, KAT6B, TMCO1, SRD5A2,
PTEN, HNF1B, SNRPN, ZEB2, TBX4, FGFR2, PHF6, CREBBP, FGFR3, SIX6, BMP4, WNT7A, SRY

Gene list: abnormality of the scrotum
Link: http://compbio.charite.de/hpoweb/showterm?id=HP:0000045
